Organism: Homo sapiens
Source: miEAA, miRWalk GO mature

microRNAs (12):
hsa-miR-22-3p, hsa-miR-30a-5p, hsa-miR-10b-5p, hsa-miR-124-3p, hsa-miR-21-5p, hsa-miR-17-5p, hsa-miR-335-5p, hsa-miR-182-5p, hsa-miR-26b-5p, hsa-miR-148b-3p, hsa-let-7i-5p, hsa-miR-7-5p

microRNA set: GO0035004 phosphatidylinositol 3 kinase activity
